Gene list: hoxa2
Organism: Homo sapiens
Source: Harmonizome dataset GeneRIF Biological Term Annotations
Set type: biological term
Association: gene-biological term associations from literature-supported statements describing functions of genes
Measurement: association by literature curation
homeobox A2. In vertebrates, the genes encoding the class of transcription factors called homeobox genes are found in clusters named A, B, C, and D on four separate chromosomes. Expression of these proteins is spatially and temporally regulated during embryonic development. This gene is part of the A cluster on chromosome 7 and encodes a DNA-binding transcription factor which may regulate gene expression, morphogenesis, and differentiation. The encoded protein may be involved in the placement of hindbrain segments in the proper location along the anterior-posterior axis during development. [provided by RefSeq, Jul 2008] (NCBI Entrez Gene Database, 3199)

Genes (8):
ASH2L CHD8 HOXA1 HOXA2 MMP9 RBBP5 TBP WDR5
